putrescine transmembrane transporter activity
Sus scrofa, Gene Ontology annotations

Enables the transfer of putrescine from one side of a membrane to the other. Putrescine is 1,4-diaminobutane, the polyamine formed by decarboxylation of ornithine and the metabolic precursor of spermidine and spermine.

Identifier: GO:0015489
Parent terms: is a polyamine transmembrane transporter activity
Child terms with annotated genes: ABC-type putrescine transporter activity (1)
Aspect: molecular function
Evidence codes: IEA electronic annotation; ISS sequence or structural similarity

Genes annotated directly (2):
- SLC22A1 (solute carrier family 22 member 1): enables, IEA; ISS
- SLC22A2 (solute carrier family 22 member 2): enables, IEA; ISS

Further genes annotated to more specific terms (1):
- ATP13A3 (ATPase 13A3)
